FOXP1 (forkhead box P1)
Homo sapiens, ChEA3 tissue library, lymphatic

Content: genes co-expressed with the factor in samples of this tissue

Co-expressed genes (300):
CCR7, PRDM2, AC010733.5, AC131263.1, AP000936.1, AC004824.1, AC004824.2, ARID5B, REL, CCNI, NECTIN4-AS1, MTRNR2L10, SETD2, MTRNR2L6, HIVEP2, WHAMM, CCDC174, BACH2, CD44, PHACTR2P1, NAP1L6P, RP11-1113L8.6, SIPA1L1, RP5-1000K24.2, TNFAIP6,
KMT2E, RP11-712B9.6, RNMT, AC005086.2, ZNF430, MTRNR2L11, SCAF4, SESN3, GID4, KAT6A, RPL21P123, C12orf42, PRRC2C, MIMS1, DNAJC19P5, CTA-276O3.4, ATXN7, TLK1, NDE1, RUBCN, CTD-2370N5.3, SPEN, NFKB1, KMT2A, MTRNR2L2,
RAB30, GATAD2B, RP11-62J1.3, AL353898.1, ZHX2, IGKV1-6, OTUD4, BAZ1A, PPTC7, SMAD3, PHF3, HLA-U, CD55, IGKV3D-7, HIVEP1, AL365202.1, MTRNR2L8, JARID2, MTRNR2L5, NSD3, LY9, EBF1, AL691477.1, RP11-603J24.9, IRF4,
FBXL20, SRARP, IL1B, FAM193A, STC1, AC005086.1, ZCCHC7, USP24, RPLP2, AL645728.1, SLAIN2, DNAJB7, AC007347.1, PATL1, ATP5MFP6, FGF9, EZR, CTC-454I21.3, MTRNR2L7, AKR1B10P2, TET2, ZNF506, HOOK3, ZBTB21, IGHVII-23-1,
BACH1, EREG, THAP2, ANKRD45, AC073657.1, CHRAC1, RAB2B, RP13-130D24.1, CTD-2017C7.3, ATXN2, RFX7, RP11-386I23.1, BRD10, SLC19A4P, ZNF639, RP5-1198O20.5, RAB21, SERPINB2, OPRM1, CHD2, RSBN1, FLJ42102, GNA13, RP3-425C14.6, PKNOX1,
AMD1P4, PRDM14, PAPOLG, OR7A5, BIRC3, NPAT, GPR183, AC004953.1, FAM117B, SERTAD2, SERPINB9, SHOC2, HEATR6, RP11-266I3.1, MRPS17P1, MOBP, MTCO3P21, BOLL, EP300, ZIK1P1, AC107081.1, SMIM31, PSMD10P2, ELF1, ZNF175,
MS4A2, ZNF571, DCAKD, PRDM4, IZUMO2, MAS1, MAPK1IP1L, RP11-201O14.2, DYRK1A, PRXL2C, AFTPH, SLC12A6, IGHVII-28-2, RP11-188C12.2, OR7E115P, CYP4F8, RTBDN, RP13-198D9.4, UBE2R2, AC090154.1, ZNF165, RP11-231P20.6, USF3, IGKV3-20, CEP135,
PNPLA5, TAB2, CLLU1, TNIP3, PLEKHA1, AC074019.2, KDM7A, PIAS1, CNOT4, RP11-531F16.3, HK2, TAF4B, IGLJ3, ZEB1, OLA1P3, B4GALT1, CSNK2A2, PHLPP2, TMEM131L, ELK4, LRRC37A5P, MEIOC, RNF111, AC074338.4, CNST,
CCDC62, HMGN1P2, NYAP2, RP3-453I5.2, AF111168.1, RP11-253I19.4, EIF3EP2, TMPRSS11BNL, RUBCNL, AL353662.1, TAF3, WAC, CFAP206, H2AZP4, RLF, KIF6, KLC3, PCDHA10, RP11-358L22.2, SRSF12, DDX18, ZNF681, AKR1D1, SLC14A2, CLIP1,
SETD5, PLEKHF2, ETV6, BPTF, INGX, PDE6A, AARD, IGHVII-44-3, SRRM1, PCDHB1, CTD-2547L16.3, PDE4B, RP11-14I17.1, RP11-392O18.2, REDIC1, ZCCHC2, FTLP6, CXCL5, AC008914.1, SLC6A16, RPS2P45, BRAF, TMEM52B, CDC42SE2, COX7CP1,
YWHAQP5, GABRB2, RP11-44D5.1, PRR19, AL132640.1, ASB14, AC008686.1, SELL, ZNF284, NIPBL, NR4A2, IL1RN, EIF4EP1, P2RY10, SLC5A5, ZBTB25, OPRD1, ZC3H8, TCP11L2, TP53BP2, FFAR4, ATP6V0A2, PPEF1, RP11-307A17.2, PHC3,
RP11-478C6.4, XAGE5, HYKK, TRPV3, EFCAB5, USP36, MXI1, FOXL2NB, RP11-570L14.1, STIM2, ZNF134, PRSS55, ARRDC5, ZNF562, CEP95, PNLIPP1, RP11-483G21.3, AP1S3, UGT8, SMARCC1, ZNF92, AP000580.1, RP11-109N23.5, TMEM105, SH3KBP1
